# Rab1b

Organism: Mus musculus
Source: miEAA, NPInter mature

microRNAs (12):
mmu-miR-1899, mmu-miR-466f-3p, mmu-miR-135a-5p, mmu-miR-135b-5p, mmu-miR-705, mmu-miR-31-3p, mmu-miR-709, mmu-miR-182-5p, mmu-miR-466i-3p, mmu-miR-3475-3p, mmu-miR-218-2-3p, mmu-miR-143-3p
